MAK
Homo sapiens, miEAA, miRTarBase mature

microRNAs (30):
hsa-miR-1827 hsa-miR-338-3p hsa-miR-34b-3p hsa-miR-3614-5p hsa-miR-3689d hsa-miR-377-5p hsa-miR-3929 hsa-miR-4478 hsa-miR-4649-3p hsa-miR-4722-5p hsa-miR-4768-3p hsa-miR-485-5p hsa-miR-495-3p hsa-miR-5688 hsa-miR-6086 hsa-miR-6134 hsa-miR-634 hsa-miR-6500-3p hsa-miR-665 hsa-miR-6746-5p hsa-miR-6771-5p hsa-miR-6808-5p hsa-miR-6840-3p hsa-miR-6851-5p hsa-miR-6880-5p
hsa-miR-6884-5p hsa-miR-6893-5p hsa-miR-7160-5p hsa-miR-7847-3p hsa-miR-940
